Set: mandibular nerve
Species: Homo sapiens
Database: Harmonizome dataset TISSUES Text-mining Tissue Protein Expression Evidence Scores
Description: One of three terminal divisions of the trigeminal nerve, passing through the foramen ovale to the infratemporal fossa. Origin, trigeminal ganglion; branches, meningeal ramus, masseteric, deep temporal, lateral and medial pterygoid, buccal, auriculotemporal, lingual, and inferior alveolar nerves; distribution, extensive distribution to muscles of mastication, skin of face, mucous membrane of mouth, and teeth. (BRENDA Tissue and Enzyme Source Ontology, BTO_0001375)
Set type: tissue
Association: protein-tissue associations from automated text-mining of biomedical literature
Measurement: association by text-mining

Genes (32):
- TRPV1 (transient receptor potential cation channel subfamily V member 1)
- SLC17A5 (solute carrier family 17 member 5)
- ATF3 (activating transcription factor 3)
- SETD1A (SET domain containing 1A, histone lysine methyltransferase)
- EFNA1 (ephrin A1)
- VAMP2 (vesicle associated membrane protein 2)
- GREM2 (gremlin 2, DAN family BMP antagonist)
- NMT1 (N-myristoyltransferase 1)
- TRPM8 (transient receptor potential cation channel subfamily M member 8)
- EIF4G2 (eukaryotic translation initiation factor 4 gamma 2)
- DYRK1A (dual specificity tyrosine phosphorylation regulated kinase 1A)
- SNAP23 (synaptosome associated protein 23)
- NGF (nerve growth factor)
- MYOD1 (myogenic differentiation 1)
- EPHA2 (EPH receptor A2)
- UBE2K (ubiquitin conjugating enzyme E2 K)
- ITGA2 (integrin subunit alpha 2)
- NSF (N-ethylmaleimide sensitive factor, vesicle fusing ATPase)
- TRPA1 (transient receptor potential cation channel subfamily A member 1)
- IRF6 (interferon regulatory factor 6)
- NTF4 (neurotrophin 4)
- TAC1 (tachykinin precursor 1)
- MAP4 (microtubule associated protein 4)
- GRM1 (glutamate metabotropic receptor 1)
- GRM5 (glutamate metabotropic receptor 5)
- CCK (cholecystokinin)
- NOTCH1 (notch receptor 1)
- MYOG (myogenin)
- ACHE (acetylcholinesterase (Yt blood group))
- CALCA (calcitonin related polypeptide alpha)
- MNX1 (motor neuron and pancreas homeobox 1)
- GAL (galanin and GMAP prepropeptide)
